# TG(15:0/22:5(4Z,7Z,10Z,13Z,16Z)/22:6(4Z,7Z,10Z,13Z,16Z,19Z))

Organism: Homo sapiens
Source: Harmonizome dataset HMDB Metabolites of Enzymes
Set type: metabolite
Association: protein-metabolite associations by manual literature curation
Measurement: association by literature curation

Genes (34):
MOGAT1, P4HB, APOB, DGAT2, MTTP, LIPC, PNPLA3, PLB1, MOGAT2, SLC27A1, CETP, PNPLA4, CPT1A, LIPA, APOC3, CES1, LIPE, LPL, LIPF, DGAT1, CEL, CPT1B, APOA1, MGLL, CPT2,
PNLIPRP1, CD36, PNLIP, MOGAT3, LIPG, PNLIPRP2, APOA5, APOE, APOA4

Link: http://www.hmdb.ca/metabolites/HMDB43625
